# GOBP_POSITIVE_REGULATION_OF_GENE_EXPRESSION_EPIGENETIC

Organism: Mus musculus
Source: MSigDB 2026.2.Mm, GO biological process

positive regulation of gene expression, epigenetic

Members (62):
Apobec2, Usp21, Rbm14, Wbp2, Myocd, Kat7, Ctcfl, Egr1, Phf2, Setd1a, Glyr1, Apobec1, Vps72, Samd1, Trmt112, Zmpste24, Arid5b, Prmt3, Apex1, Ash2l, Brd7, Kmt2a, Sgf29, Fam47e, Sirt7,
Kdm1a, Smarca4, Sphk2, Men1, Aicda, Ep300, Kat8, Smarcd1, Rbbp5, Mir744, Atad2b, Kdm1b, Tet3, Kdm5a, Spi1, Atad2, Alkbh4, Alkbh1, Smarcb1, Tet2, Tet1, Kdm2a, Pabpc1l, Wdr5, N6amt1,
Lcor, Nr3c1, 4930402K13Rik, L3mbtl3, Ogg1, Padi2, Atf2, Dpy30, Znhit1, Trp53, App, Macroh2a1

Exact source: GO:0141137
